Gene list: unfolded protein response variant WBPhenotype:0001719
Species: Caenorhabditis elegans
Database: WormEnrichr library Phenotypes WormBase 2018
Set type: genes associated with a phenotype

Genes (28):
hsp-60 C06A1.9 cdc-48.1 nduf-7 rpl-36 sel-1 cdc-48.2 ero-1 hsp-6 atfs-1 xbp-1 hsp-75 cup-2 egl-9 crt-1 pifk-1B phb-2 gon-1 spg-7 der-2 ire-1 cox-5B Y32F6B.5 rnf-121 smut-1
ufd-2 pek-1 crp-1
